Organism: Homo sapiens
Source: Harmonizome dataset GO Biological Process Annotations 2015
Set type: biological process

Genes (207):
ABL1 ABL2 ADA ADAM17 ANXA1 APC ATP7A AZI2 B2M BATF BAX BCL11A BCL11B BCL2 BCL3 BLK BLM BMP7 BRAF BTN3A1 CADM1 CASP8 CBLB CCND3 CD151
CD1C CD2 CD276 CD28 CD3D CD3E CD3G CD4 CD44 CD7 CD80 CD86 CD8A CD8B CDK6 CHD7 CLEC4F CLEC7A CRIP3 CRTAM CTNNB1 CTPS1 CXADR CXCL12 CXCR4
DDOST DLG1 DNAJA3 DOCK2 DOCK8 DPP4 EGR1 ELF4 EOMES F2RL1 FADD FKBP1A FKBP1B FOXP1 FOXP3 FUT7 FYN FZD5 FZD7 FZD8 GATA3 GIMAP1 GLI3 HLA-E HSH2D
HSPD1 ICAM1 IFNA10 IFNA14 IFNA16 IFNA17 IFNA21 IFNA4 IFNA5 IFNA6 IFNA7 IFNA8 IFNAR1 IFNB1 IFNE IFNG IFNK IFNW1 IKZF1 IL12B IL15 IL18R1 IL1B IL2 IL23A
IL4 IL7R INS IRF1 IRF4 ITGAD ITGAL ITGAM ITGB2 ITK JAG2 JAML JMJD6 KIF13B KIT LAT LCK LCP1 LEF1 LIG4 LILRB1 MAFB MALT1 MICA MICB
MPZL2 NCK1 NCK2 NCOR1 NCSTN NEDD4 NHEJ1 NKAP NKX2-3 NLRC3 P2RX7 PATZ1 PAX1 PIK3CD PIK3CG PKNOX1 PPP3CA PPP3CB PREX1 PRKDC PRLR PSEN1 PSEN2 PSMB10 PTGER4
PTPN2 PTPN22 PTPRC RAB27A RAC2 RAG1 RAG2 RC3H1 RC3H2 RELB RHOH RIPK2 RIPK3 RORA RORC RPL22 RPS6 RSAD2 RUNX2 S100A8 S100A9 SATB1 SEMA4A SEMA4D SHH
SLA2 SLC11A1 SMAD3 SOX4 SP3 STAT5A STAT5B STK10 STOML2 STX11 TBX21 TCF3 TCF7 TGFB1 TNFRSF4 TNFSF14 TNFSF18 TNFSF4 TNFSF8 TP53 TREML2 TXK VAV1 WAS WNT1
WNT4 XRCC4 ZAP70 ZBTB1 ZBTB32 ZFP36L1 ZFP36L2

Gene list: leukocyte aggregation
The adhesion of one leukocyte to one or more other leukocytes via adhesion molecules. (Gene Ontology, GO_0070486)
Link: http://amigo.geneontology.org/amigo/term/GO:0070486
